Organism: Homo sapiens
Source: miEAA, miRTarBase mature

microRNAs (14):
hsa-miR-1273c, hsa-miR-1292-3p, hsa-miR-186-3p, hsa-miR-3159, hsa-miR-375-3p, hsa-miR-383-3p, hsa-miR-508-5p, hsa-miR-548av-3p, hsa-miR-6512-3p, hsa-miR-6720-5p, hsa-miR-6747-3p, hsa-miR-6778-3p, hsa-miR-6849-3p, hsa-miR-766-3p

microRNA set: SLC35A3
